# Ventral disc

Organism: Homo sapiens
Source: Enrichr library Jensen COMPARTMENTS
Set type: proteins located in a subcellular compartment
Resource: http://compartments.jensenlab.org/

Genes (22):
ANXA5, CBS, DNM2, GOT2, HOXC13, IVD, KHDRBS3, LGALS4, MARCHF7, MBP, MGAT4C, MSX1, NECTIN1, NECTIN2, NSFL1C, PRDX1, PTPA, SP3, SPAG6, TRIM33, VPS72, ZNF675
